Kinase: CDK17 (cyclin dependent kinase 17)
Species: Homo sapiens
Database: KEA3, STRING library
Content: functional partners from STRING

Associated proteins (1740):
A1BG-AS1, AAK1, AARS1, AARS2, ABI1, ABI2, ABL1, ABL2, ABTB1, ACAN, ACTA1, ACTA2, ACTB, ACTC1, ACTG1, ACTG2, ADGRB1, ADSS2, AGK, AGO4, AGPAT1, AIRE, AKT1, AKT2, AKT3,
ALDH1A1, ALX1, ALX3, ALX4, AMN1, AMPH, ANAPC1, ANAPC10, ANAPC11, ANK1, ANK2, ANK3, ANKAR, ANKDD1A, ANKDD1B, ANKEF1, ANKFY1, ANKHD1, ANKLE1, ANKMY2, ANKRA2, ANKRD1, ANKRD10, ANKRD16, ANKRD17,
ANKRD18A, ANKRD18B, ANKRD2, ANKRD20A1, ANKRD20A2P, ANKRD20A3P, ANKRD20A4P, ANKRD22, ANKRD23, ANKRD24, ANKRD26, ANKRD27, ANKRD28, ANKRD29, ANKRD30A, ANKRD30B, ANKRD30BL, ANKRD35, ANKRD36, ANKRD36B, ANKRD36C, ANKRD37, ANKRD39, ANKRD42, ANKRD44,
ANKRD46, ANKRD49, ANKRD50, ANKRD52, ANKRD53, ANKRD54, ANKRD55, ANKRD6, ANKRD60, ANKRD61, ANKRD62, ANKRD63, ANKRD65, ANKRD66, ANKRD7, ANKRD9, ANKS1A, ANKS1B, ANKS3, ANKS4B, ANKS6, ANXA2R, APC, APPBP2, ARHGAP11B,
ARHGAP19, ARHGAP27, ARHGAP29, ARHGAP45, ARHGAP5, ARHGEF28, ARHGEF3, ARL2BP, ARL4D, ARMCX6, ARPP19, ARX, ASB1, ASB10, ASB11, ASB12, ASB13, ASB14, ASB15, ASB16, ASB18, ASB2, ASB3, ASB4, ASB5,
ASB6, ASB7, ASB8, ASB9, ASF1A, ASF1B, ASPM, ASZ1, ATAD2B, ATE1, ATM, ATP6V1A, ATP6V1H, ATR, ATRIP, ATRX, AURKA, AURKB, AURKC, BAG3, BAG5, BAHD1, BARD1, BBS10, BBS4,
BCKDK, BCL3, BFAR, BICDL2, BIN1, BIN2, BIN3, BIRC5, BIRC6, BIVM-ERCC5, BLK, BLM, BOLA2, BOLA2B, BOLL, BRCA2, BRCC3, BRD7, BRSK1, BRSK2, BRWD1, BRWD3, BTN1A1, BTN2A1, BTN2A2,
BUB1, BUB1B, BUB1B-PAK6, BUB3, C10orf62, C12orf43, C4orf33, CABLES1, CABLES2, CACUL1, CALM1, CALM2, CALM3, CAMK1, CAMK1D, CAMK1G, CAMK2A, CAMK2D, CAMK2G, CAMK4, CAMKK1, CAMKK2, CAPN7, CARD10, CARD11,
CARD14, CASK, CASKIN1, CASKIN2, CASP2, CAVIN3, CCDC106, CCDC144A, CCDC180, CCNA1, CCNA2, CCNB1, CCNB2, CCNB3, CCNC, CCND1, CCND2, CCND3, CCNE1, CCNE2, CCNF, CCNG1, CCNG2, CCNH, CCNI,
CCNI2, CCNJ, CCNJL, CCNK, CCNL1, CCNL2, CCNO, CCNP, CCNQ, CCNT1, CCNT2, CCNY, CCNYL1, CDC14A, CDC14B, CDC16, CDC20, CDC20B, CDC23, CDC25A, CDC25B, CDC25C, CDC27, CDC34, CDC37,
CDC37L1, CDC42, CDC45, CDC5L, CDC6, CDC7, CDCA3, CDCA7, CDCA8, CDH17, CDK1, CDK10, CDK11A, CDK11B, CDK12, CDK13, CDK14, CDK16, CDK19, CDK20, CDK4, CDK5R1, CDK6, CDK7, CDK8,
CDKN1A, CDKN1B, CDKN1C, CDKN2A, CDKN2B, CDKN2C, CDKN2D, CDKN3, CDT1, CENPA, CENPE, CEP350, CEP97, CERS4, CETN2, CFAP141, CFAP44, CHCT1, CHD1, CHD1L, CHD3, CHD4, CHD5, CHD6, CHD7,
CHD8, CHD9, CHEK1, CHEK2, CHN1, CHN2, CHTF18, CILK1, CIRBP, CKAP5, CKS1B, CKS2, CLIP4, CLK2, CLXN, CNBP, CNPPD1, CNTRL, COMMD3, COP1, COPS5, COPS6, COQ5, COX18, CPLANE2,
CRYBA1, CRYBA2, CRYBA4, CRYBB1, CRYBB3, CRYGB, CSK, CSNK1A1, CSNK1A1L, CSNK1D, CSNK1E, CSNK1G2, CSNK2A1, CSNK2A2, CSNK2A3, CST1, CTDNEP1, CTDP1, CTNNB1, CTR9, CTTNBP2, CTU1, CUL1, CUL2, CUL3,
CUL4A, CUL4B, CUL5, CYP4X1, CYP4Z1, DAAM1, DAAM2, DAPK2, DAPK3, DAZL, DBF4, DBF4B, DCAF10, DCAF7, DDX1, DDX10, DDX17, DDX18, DDX20, DDX21, DDX23, DDX24, DDX27, DDX28, DDX31,
DDX39A, DDX39B, DDX3X, DDX4, DDX42, DDX43, DDX46, DDX47, DDX49, DDX5, DDX50, DDX51, DDX53, DDX54, DDX55, DDX56, DDX59, DDX6, DEFB1, DENND4A, DHPS, DIRAS1, DIRAS2, DIRAS3, DIS3,
DIS3L, DIS3L2, DKKL1, DLG1, DLG2, DLG3, DLG4, DLG5, DLGAP1, DLGAP4, DLGAP5, DMBX1, DMC1, DMTF1, DMWD, DNA2, DNAAF1, DNAAF11, DNAAF4, DNAH1, DNAH10, DNAH11, DNAH12, DNAH17, DNAH2,
DNAH3, DNAH5, DNAH6, DNAH7, DNAH8, DNAH9, DNAI4, DNAJA1, DNAJA2, DNAJA4, DNAJC21, DNAJC6, DNAL1, DNHD1, DNM1, DNM1L, DNM2, DNM3, DPP3, DPRX, DPY30, DRC3, DRG1, DRGX, DTL,
DUSP1, DUSP10, DUSP12, DUSP13B, DUSP14, DUSP15, DUSP16, DUSP18, DUSP19, DUSP2, DUSP21, DUSP22, DUSP23, DUSP26, DUSP28, DUSP29, DUSP3, DUSP4, DUSP5, DUSP6, DUSP7, DUSP8, DUSP9, DUT, DUXA,
DYNC1H1, DYNC2H1, E2F1, E2F2, E2F3, E2F4, E2F5, E2F6, E2F7, E2F8, EAF1, ECT2, ECT2L, EEF1AKMT2, EEF1E1, EEF1G, EFCAB8, EIF1, EIF1B, EIF2S2, EIF3C, EIF3CL, EIF3E, EIF3F, EIF3I,
EIF4A1, EIF4A2, EIF4A3, EIF4B, EIF4H, EIF5, ELK4, ELOVL2, ELP3, EME1, EML1, EML2, EML3, EML4, EML5, EML6, ENSA, EP400, EP400P1, EPHA2, EPM2A, EPS15, EPS15L1, EPYC, ERAS,
ERCC4, ERCC5, ERCC6, ERCC6L, ERCC6L2, ESCO1, ESCO2, ESPL1, ESPN, ESPNL, ESX1, EXO1, EXOC3, EXOC3L1, EXOC3L2, EXOC3L4, EXOC8, FAM53B, FAN1, FANCM, FANK1, FBH1, FBXL12, FBXL13, FBXL14,
FBXL15, FBXL16, FBXL17, FBXL19, FBXL22, FBXL3, FBXL4, FBXL6, FBXL7, FBXL9P, FBXO16, FBXO24, FBXO39, FBXW10, FBXW10B, FBXW2, FBXW7, FBXW8, FBXW9, FCMR, FEM1A, FEM1B, FEM1C, FEN1, FER,
FES, FGR, FHDC1, FHIT, FKBP14, FKBPL, FLG2, FMN1, FMN2, FMNL1, FOXA1, FOXA2, FOXA3, FOXB1, FOXB2, FOXC1, FOXC2, FOXD1, FOXD2, FOXD3, FOXD4, FOXD4L1, FOXD4L3, FOXD4L4, FOXD4L5,
FOXD4L6, FOXE1, FOXE3, FOXF1, FOXF2, FOXG1, FOXH1, FOXI1, FOXI2, FOXI3, FOXJ1, FOXJ2, FOXJ3, FOXK1, FOXK2, FOXL1, FOXL2, FOXM1, FOXN1, FOXN2, FOXN3, FOXN4, FOXO1, FOXO3, FOXO4,
FOXO6, FOXP1, FOXP2, FOXP3, FOXP4, FOXQ1, FOXR1, FOXR2, FOXS1, FRAT2, FRK, FRMPD2, FYN, FZR1, GABPB1, GABPB2, GABRB1, GAK, GALK1, GALK2, GAPDH, GAPVD1, GARS1, GART, GAS7,
GBE1, GDE1, GDPD1, GDPD2, GDPD3, GDPD4, GDPD5, GEM, GEN1, GGCT, GINS1, GINS2, GINS4, GIPC1, GIPC2, GIPC3, GLIPR1, GMIP, GMNN, GNA13, GNB1L, GPATCH11, GPATCH3, GPCPD1, GPR149,
GRID2IP, GSC, GSC2, GSK3A, GSK3B, GSTT2B, GSTZ1, GUK1, GYS1, GYS2, H1-0, H1-1, H1-10, H1-2, H1-3, H1-4, H1-5, H1-6, H1-8, H2AC1, H2AC11, H2AC12, H2AC13, H2AC15, H2AC16,
H2AC17, H2AC18, H2AC20, H2AC21, H2AC25, H2AC6, H2AJ, H2AX, H2AZ1, H2AZ2, H2BC12, H2BC12L, H3-3A, H3-3B, H3-4, H3-5, H3-7, H3C1, H3C10, H3C11, H3C12, H3C13, H3C14, H3C15, H3C2,
H3C3, H3C4, H3C6, H3C7, H3C8, H4C1, H4C11, H4C12, H4C13, H4C14, H4C15, H4C16, H4C2, H4C3, H4C4, H4C5, H4C6, H4C7, H4C8, H4C9, HACD1, HACD2, HACD3, HACD4, HACE1,
HAS1, HAS2, HAS3, HCK, HDAC1, HDAC2, HDAC3, HELLS, HELZ2, HESX1, HFE, HIC1, HINT1, HINT2, HINT3, HLTF, HNRNPA0, HNRNPA1, HNRNPA1L2, HNRNPA2B1, HNRNPA3, HNRNPAB, HNRNPC, HNRNPCL1, HNRNPCL2,
HNRNPD, HNRNPDL, HOPX, HP1BP3, HRAS, HRNR, HSF1, HSF2, HSF4, HSFX1, HSFX2, HSP90AA1, HSP90AB1, HSP90B1, HSPA13, HSPD1, HUNK, HUS1, ICA1, IFI44L, IFIT1, IFIT1B, IFIT2, IFIT3, IFIT5,
IFNLR1, IFT122, IFT25, IFT80, IFT88, IGFBP3, IGSF21, ILK, ILKAP, IMPACT, INCENP, INF2, INO80, INSIG1, INSIG2, INVS, IP6K1, IP6K2, IP6K3, IPMK, IQGAP1, IQGAP2, IQGAP3, IRAK4, IRF2,
IRX1, IRX2, IRX3, IRX4, IRX5, IRX6, ISG20, ISL1, ISL2, ISX, ITGA9, ITSN1, ITSN2, JAZF1, JUN, JUNB, JUND, KANK1, KANK2, KANK3, KANK4, KCNH7, KCNN2, KCTD19, KDM2A,
KDM2B, KDM6A, KDM6B, KERA, KIDINS220, KIF11, KIF12, KIF13A, KIF13B, KIF14, KIF15, KIF16B, KIF17, KIF18A, KIF18B, KIF19, KIF1A, KIF1B, KIF1C, KIF20A, KIF20B, KIF21A, KIF21B, KIF22, KIF23,
KIF24, KIF25, KIF26A, KIF26B, KIF27, KIF2A, KIF2B, KIF2C, KIF3A, KIF3B, KIF3C, KIF4A, KIF4B, KIF5A, KIF5B, KIF5C, KIF6, KIF7, KIF9, KIFC1, KIFC2, KIFC3, KIRREL2, KLC1, KLC2,
KLC3, KLC4, KPNA1, KPNA2, KPNA3, KPNA4, KPNA5, KPNA6, KPNA7, KRAS, LARS1, LATS1, LATS2, LCK, LCP1, LDB3, LHPP, LHX1, LHX2, LHX5, LHX6, LHX8, LHX9, LIG1, LIG3,
LIG4, LMO1, LMO2, LMO3, LMO4, LMX1A, LMX1B, LONRF2, LONRF3, LPIN1, LPIN2, LPIN3, LPXN, LRGUK, LRRC23, LRRC43, LRRC46, LRRC49, LRRC56, LRRC61, LRRC9, LRRCC1, LRRIQ1, LRRIQ3, LRRK1,
LRRK2, LRRN3, LTB, LYN, MAD2L1, MAGI3, MAK, MAP2K1, MAP2K2, MAP2K3, MAP2K4, MAP2K5, MAP2K6, MAP3K1, MAP3K14, MAP3K19, MAP3K2, MAP3K3, MAP3K8, MAPK1, MAPK10, MAPK11, MAPK12, MAPK13, MAPK14,
MAPK15, MAPK3, MAPK4, MAPK6, MAPK7, MAPK8, MAPK9, MAPKAPK2, MAPKAPK3, MAPKAPK5, MARS1, MAST1, MAT2B, MCM10, MCM2, MCM3, MCM4, MCM5, MCM6, MCM7, MCM8, MCM9, MCMDC2, MCUB, MDH1,
MDM4, MED27, MED4, MEF2A, MEIOB, MEIS1, MEIS2, MEIS3, MELK, METAP2, METTL6, MGAT4C, MIB1, MIB2, MKNK2, MKX, MLEC, MLKL, MMS19, MNAT1, MNT, MOB1A, MOB1B, MOB2, MOB3A,
MOB3B, MOB3C, MOK, MOS, MPHOSPH8, MPND, MPP2, MPP7, MRAS, MRE11, MSH5, MT3, MT4, MTHFD2, MTOR, MTPN, MTURN, MUS81, MYB, MYBL1, MYBL2, MYH10, MYLK4, MYO5A, MYO9A,
MYO9B, MYSM1, NASP, NAV2, NAV3, NCAPD2, NCAPG, NCAPH, NDC80, NEK2, NEK3, NEK6, NEK7, NEK9, NELL1, NET1, NFE2L1, NFKB1, NFKB2, NFKBIA, NFKBIB, NFKBID, NFKBIE, NFKBIZ, NFYB,
NIBAN3, NIM1K, NKPD1, NMT2, NOBOX, NOP10, NPHP3, NRARP, NRAS, NSF, NUAK1, NUAK2, NUDT12, NUDT21, NUF2, NWD1, NWD2, ODAD4, OGT, OPA1, OR5M3, ORC1, ORC2, ORC3, ORC5,
ORM2, OSR2, OTP, OXA1L, OXSR1, PACS1, PACS2, PAFAH1B1, PAK1, PAK2, PAK3, PAK4, PAK5, PALS2, PAPOLA, PAPOLB, PAPOLG, PAQR9, PASK, PATJ, PBK, PCDH20, PCNA, PDIK1L, PDK1,
PDK2, PDK3, PDK4, PDLIM1, PDLIM2, PDLIM3, PDLIM4, PDLIM5, PDLIM7, PDPK1, PDS5B, PDXDC1, PDZD2, PEX10, PFDN2, PHF1, PHF11, PHF21A, PHF21B, PHIP, PHKG1, PHKG2, PHLPP2, PHOSPHO1, PI4KA,
PI4KB, PID1, PIDD1, PIGA, PIK3C2A, PIK3C2B, PIK3C2G, PIK3C3, PIK3CA, PIK3CB, PIK3CD, PIK3CG, PIKFYVE, PIM1, PIM2, PIM3, PIP4K2A, PIP5K1C, PITPNA, PITPNB, PITPNC1, PITPNM1, PITPNM2, PITPNM3, PITX1,
PITX2, PITX3, PKD2L1, PKMYT1, PKNOX1, PKNOX2, PLA2G4A, PLD2, PLEKHA8, PLK1, PLK2, PLK3, PLK4, PLK5, PLS1, PLS3, PNCK, POLA1, POLA2, POLD1, POLE, POLE2, POLR1A, POLR2A, POLR3A,
POT1, POTEE, POTEF, POTEI, POTEJ, POU5F1, PPEF1, PPEF2, PPIL2, PPIP5K1, PPIP5K2, PPM1B, PPP1CA, PPP1CB, PPP1CC, PPP1R11, PPP1R12A, PPP1R12B, PPP1R12C, PPP1R16A, PPP1R16B, PPP1R27, PPP1R7, PPP2CA, PPP2CB,
PPP2R2A, PPP2R2B, PPP2R2C, PPP2R2D, PPP2R3A, PPP2R5A, PPP2R5B, PPP2R5C, PPP2R5D, PPP2R5E, PPP3CA, PPP3CB, PPP3CC, PPP3R1, PPP4C, PPP5C, PPP5D1P, PPP6C, PRC1, PRIM1, PRIM2, PRKAA1, PRKAA2, PRKACA, PRKACB,
PRKACG, PRKAG1, PRKAG2, PRKAG3, PRKAR1A, PRKAR1B, PRKAR2A, PRKAR2B, PRKDC, PRKX, PRMT5, PROP1, PRRX1, PRRX2, PSG4, PSKH1, PSKH2, PSMC3, PSMC4, PSMC6, PSMD1, PSMD10, PSMD14, PSMD2, PSMD6,
PSMD7, PSMD8, PSME3IP1, PSTPIP1, PSTPIP2, PTEN, PTGES3, PTGES3L, PTK6, PTMA, PTPDC1, PTPN1, PTPN11, PTPN12, PTPN13, PTPN14, PTPN18, PTPN2, PTPN20, PTPN21, PTPN22, PTPN23, PTPN3, PTPN4, PTPN5,
PTPN6, PTPN7, PTPN9, PTPRA, PTPRB, PTPRC, PTPRD, PTPRE, PTPRF, PTPRG, PTPRH, PTPRJ, PTPRK, PTPRM, PTPRN, PTPRN2, PTPRO, PTPRQ, PTPRR, PTPRS, PTPRT, PTPRU, PTPRZ1, PUM1, PUM2,
PXN, QNG1, RAB12, RAB3IL1, RAB3IP, RABGEF1, RAC1, RAC2, RAC3, RACGAP1, RAD1, RAD17, RAD21, RAD21L1, RAD51, RAD51B, RAD51C, RAD51D, RAD52, RAD54B, RAD54L, RAD54L2, RAD9B, RAI14, RALA,
RALB, RALGDS, RALY, RALYL, RAN, RANGAP1, RAP1A, RAP1B, RAP2A, RAP2B, RAP2C, RASD1, RASD2, RASL10A, RASL10B, RASL11A, RASL11B, RASL12, RAX, RAX2, RB1, RBL1, RBL2, RBM3, RBM34,
RBM43, RBMS1, RBMS2, RBMS3, RBX1, RCC1, REC114, REC8, RECQL, RECQL4, RECQL5, REM1, REM2, RERG, RERGL, RESP18, REST, REV3L, RFC3, RFC4, RFXANK, RGL1, RGL4, RHEB, RHEBL1,
RHOA, RHOB, RHOC, RHOXF1, RHOXF2, RHOXF2B, RIPK3, RIPK4, RIT1, RIT2, RMI2, RNASEH2A, RNASEL, RND1, RNF17, RNF185, RNF8, ROM1, RORB, RPA1, RPA2, RPA4, RPAP3, RPS6KB1, RPS6KB2,
RRAD, RRAS, RRAS2, RRM1, RRM2, RRM2B, RSAD2, RSPRY1, RTF1, SAE1, SAMD4A, SAMD4B, SEBOX, SENP6, SEPTIN1, SEPTIN11, SEPTIN2, SEPTIN4, SEPTIN5, SEPTIN7, SFI1, SGK1, SGK2, SGK3, SGPP1,
SGTA, SGTB, SH3PXD2A, SH3PXD2B, SHANK1, SHANK2, SHOX, SHOX2, SHPRH, SIN3A, SIN3B, SIRT1, SIRT5, SIRT6, SIRT7, SKP1, SKP2, SLBP, SLC13A1, SLC13A2, SLC13A3, SLC13A4, SLC13A5, SLC19A1, SLC20A1,
SLC20A2, SLC2A10, SLC2A12, SLC2A13, SLC2A6, SLC2A8, SLC51A, SLC5A8, SLC60A1, SLF1, SLIRP, SLMAP, SMARCA1, SMARCA2, SMARCA4, SMARCA5, SMARCAD1, SMARCAL1, SMARCB1, SMC1A, SMC1B, SMC2, SMC3, SMC4, SMC5,
SMC6, SMG1, SMG6, SMN1, SMN2, SNAPC4, SNCAIP, SND1, SNX20, SOD1, SOD3, SOS1, SOS2, SPAG1, SPAG6, SPDYA, SPO11, SRC, SRCAP, SREBF1, SREBF2, SRF, SRSF10, SRSF12, SSBP2,
SSBP3, SSH1, SSH2, SSH3, STAMBP, STAMBPL1, STARD9, STAT1, STAT2, STAT3, STAT4, STAT5A, STAT5B, STAT6, STIP1, STK11, STK17A, STK17B, STK24, STK25, STK26, STK3, STK32A, STK32B, STK32C,
STK33, STK38, STK38L, STK39, STK4, STK40, STN1, STXBP6, STYX, STYXL1, STYXL2, SUGP1, SUGT1, SUMO2, SUMO3, SUMO4, SUPT6H, SUSD4, SYK, SYNJ1, SYNPO2, SYNPO2L, SYNPR, SYNRG, SYP,
TAF12, TAF5, TAF5L, TANC1, TANC2, TBC1D31, TBL1X, TBL1XR1, TBL2, TCF7L2, TCHH, TDRD1, TDRD12, TDRD15, TDRD5, TDRD6, TDRD7, TENT5C, TEP1, TEPSIN, TERT, TFDP1, TFDP3, TGFB1I1, TGFBR1,
TGIF1, TGIF2, TGIF2LX, TIPIN, TMED3, TMEM163, TMEM250, TMEM255A, TMTC1, TMTC2, TMTC3, TMTC4, TNFAIP2, TNKS, TNKS2, TNNC2, TNS1, TNS2, TNS3, TNS4, TOB2, TOMM34, TONSL, TOP2A, TOP2B,
TOPBP1, TP53BP1, TPST1, TPST2, TPTE, TPTE2, TRA2A, TRA2B, TRAF7, TRAP1, TRAPPC6B, TREH, TRIB1, TRIB2, TRIB3, TRIM16L, TRIM66, TRIP12, TRIP13, TRNAU1AP, TRPA1, TRRAP, TSC2, TSSK1B, TSSK2,
TSSK3, TSSK4, TSSK6, TTBK1, TTBK2, TTC12, TTC16, TTC19, TTC24, TTC28, TTC31, TTC32, TTC33, TTC4, TTC8, TTF1, TTK, TUBD1, TUBG1, TUBG2, TUBGCP2, TUBGCP3, TUBGCP6, TWSG1, TXNL4A,
TXNL4B, TYMS, UACA, UBA2, UBE2A, UBE2B, UBE2C, UBE2D1, UBE2D2, UBE2D3, UBE2D4, UBE2G1, UBE2I, UBE2R2, UBE2S, UBE2T, UBXN7, UGP2, UGT2B10, ULK3, UMPS, UNC45A, UNCX, UPK2, UQCRFS1,
URB2, USH1G, VAMP5, VARS1, VPS54, VRK1, VRK2, VRK3, WDFY1, WDFY2, WDHD1, WDR17, WDR18, WDR20, WDR33, WDR37, WDR38, WDR59, WDR77, WDR86, WEE1, WEE2, WNT10B, WRN, XAGE5,
XPO1, XRCC3, XRCC5, XRCC6, XRN1, YOD1, YWHAB, YWHAG, ZAP70, ZCRB1, ZFAND4, ZNF285, ZNF626, ZNRF2, ZRANB3
